L-glutamine:phenylpyruvate transaminase activity
Sus scrofa, Gene Ontology annotations

Catalysis of the reaction: 3-phenylpyruvate + L-glutamine = 2-oxoglutaramate + L-phenylalanine.

Identifier: GO:0047316
Synonyms: glutamine-phenylpyruvate aminotransferase activity; glutamine-phenylpyruvate transaminase activity
Parent terms: is a amino acid transaminase activity
Aspect: molecular function
Evidence codes: IEA electronic annotation

Genes annotated directly (1):
- KYAT1 (kynurenine aminotransferase 1): enables, IEA
